# TARBP2

Organism: Homo sapiens
Source: Enrichr library BioPlex 2017
Set type: proteins that physically interact with the named protein or belong to its complex
Resource: http://bioplex.hms.harvard.edu/

Genes (18):
ADAMTS4, ARHGAP36, AURKA, CPA6, FOXD4L6, ILF2, MEMO1, PNKD, PPAN, RPL15, SFXN3, STAU1, STRBP, TRIM41, TRMT2A, WDR46, ZMAT3, ZNF669
